# negative regulation of proteolysis

Organism: Bos taurus
Source: Gene Ontology annotations
Aspect: biological process
Evidence codes: IBA biological aspect of ancestor; IEA electronic annotation; ISS sequence or structural similarity

Any process that stops, prevents, or reduces the frequency, rate or extent of the hydrolysis of a peptide bond or bonds within a protein.

Genes annotated directly (4):
- SPINK6 (serine peptidase inhibitor, Kazal type 6): involved in, IBA
- SPINK7 (serine peptidase inhibitor Kazal type 7): involved in, IBA
- SPINK9 (serine peptidase inhibitor Kazal type 9): involved in, IBA
- TM4SF20 (transmembrane 4 L six family member 20): involved in, IEA; ISS

Genes annotated directly: involved in, IEA (9):
- BAG6 (BAG cochaperone 6)
- SERPINE2 (serpin family E member 2)
- KNG1 (kininogen 1)
- AKT1 (AKT serine/threonine kinase 1)
- HDAC6 (histone deacetylase 6)
- CSTA (cystatin A)
- CDK5 (cyclin dependent kinase 5)
- NR1H3 (nuclear receptor subfamily 1 group H member 3)
- SERPINB10 (serpin family B member 10)

Further genes annotated to more specific terms (15):
FETUB GAS1 GH1 IL10 LOC112442231 LRRK2 SERPINE1 SERPINF2 SNX12 THBS1 TIMP1 TIMP2 TIMP3 TIMP4 TMEM98

Identifier: GO:0045861
Synonyms: down regulation of proteolysis; down-regulation of proteolysis; downregulation of proteolysis; negative regulation of peptidolysis
Parent terms: is a regulation of proteolysis; is a negative regulation of protein metabolic process
Regulates: negatively regulates proteolysis
Child terms with annotated genes: negative regulation of peptidase activity (2); negative regulation of protein processing (9); negative regulation of membrane protein ectodomain proteolysis (6)
